# positive regulation of alpha-beta T cell proliferation (GO:0046641)

Organism: Homo sapiens
Source: miEAA, GO Annotations indirect mature

microRNAs (68):
- hsa-miR-4539
- hsa-miR-99b-3p
- hsa-miR-4682
- hsa-miR-615-3p
- hsa-miR-6511a-5p
- hsa-miR-214-5p
- hsa-miR-1343-3p
- hsa-miR-6869-5p
- hsa-miR-6783-3p
- hsa-miR-4766-5p
- hsa-miR-8485
- hsa-miR-4740-3p
- hsa-miR-4279
- hsa-miR-329-3p
- hsa-miR-203a-3p
- hsa-miR-6069
- hsa-miR-365a-5p
- hsa-miR-34b-5p
- hsa-miR-6720-5p
- hsa-miR-532-5p
- hsa-miR-6778-3p
- hsa-miR-4633-5p
- hsa-miR-5685
- hsa-miR-23a-5p
- hsa-miR-6811-3p
- hsa-miR-4643
- hsa-miR-3074-5p
- hsa-miR-6747-3p
- hsa-miR-1468-5p
- hsa-miR-449c-5p
- hsa-miR-766-3p
- hsa-miR-6849-3p
- hsa-miR-940
- hsa-miR-8052
- hsa-miR-618
- hsa-miR-486-3p
- hsa-miR-365b-5p
- hsa-miR-6727-3p
- hsa-miR-4690-3p
- hsa-miR-508-5p
- hsa-miR-324-3p
- hsa-miR-23b-5p
- hsa-miR-6852-5p
- hsa-miR-3199
- hsa-miR-603
- hsa-miR-5190
- hsa-miR-498-5p
- hsa-miR-939-3p
- hsa-miR-6893-5p
- hsa-miR-4680-5p
- hsa-miR-4303
- hsa-miR-331-3p
- hsa-miR-4722-3p
- hsa-miR-3182
- hsa-miR-362-3p
- hsa-miR-6808-5p
- hsa-miR-6742-3p
- hsa-miR-1976
- hsa-miR-6512-3p
- hsa-miR-744-3p
- hsa-miR-1910-3p
- hsa-miR-642b-3p
- hsa-miR-3941
- hsa-miR-642a-3p
- hsa-miR-7152-5p
- hsa-miR-2682-5p
- hsa-miR-6514-3p
- hsa-miR-335-5p
